# Developmental regression

Organism: Homo sapiens
Source: DisGeNET, curated associations
Class: Disease or Syndrome

Associated genes (7):
- CACNA1B (calcium voltage-gated channel subunit alpha1 B): score 0.40; GENOMICS_ENGLAND; 2 papers
- UBTF (upstream binding transcription factor): score 0.40; GENOMICS_ENGLAND; 1 papers
- NUP214 (nucleoporin 214): score 0.40; GENOMICS_ENGLAND; 1 papers
- ST3GAL5 (ST3 beta-galactoside alpha-2,3-sialyltransferase 5): score 0.40; GENOMICS_ENGLAND; 1 papers
- ADPRS (ADP-ribosylserine hydrolase): score 0.40; GENOMICS_ENGLAND; 1 papers
- PCYT2 (phosphate cytidylyltransferase 2, ethanolamine): score 0.30; GENOMICS_ENGLAND; 2 papers
- SLC5A6 (solute carrier family 5 member 6): score 0.30; GENOMICS_ENGLAND; 1 papers

UMLS: C1836830
